crossover junction DNA endonuclease activity
Canis lupus familiaris, Gene Ontology annotations

Catalysis of the endonucleolytic cleavage at a junction such as a reciprocal single-stranded crossover between two homologous DNA duplexes (Holliday junction).

Identifier: GO:0008821
Synonyms: crossover junction endodeoxyribonuclease activity; crossover junction endoribonuclease activity; endodeoxyribonuclease RUS activity
Parent terms: is a DNA endonuclease activity, producing 3'-phosphomonoesters
Aspect: molecular function
Evidence codes: IBA biological aspect of ancestor; IEA electronic annotation

Genes annotated directly (7):
- A0A8I3P6F9: enables, IEA
- EME1 (essential meiotic structure-specific endonuclease 1): enables, IEA
- GEN1 (GEN1 Holliday junction 5' flap endonuclease): enables, IEA
- MUS81 (MUS81 structure-specific endonuclease subunit): enables, IEA; IBA
- RAD51C (RAD51 paralog C): contributes to, IBA; IEA | enables, IEA
- SLX1A (structure-specific endonuclease subunit SLX1A): enables, IBA; IEA
- XRCC3 (X-ray repair cross complementing 3): contributes to, IEA
